# cd180

Organism: Homo sapiens
Source: Harmonizome dataset GeneRIF Biological Term Annotations
Set type: biological term
Association: gene-biological term associations from literature-supported statements describing functions of genes
Measurement: association by literature curation

CD180 molecule. CD180 is a cell surface molecule consisting of extracellular leucine-rich repeats (LRR) and a short cytoplasmic tail. The extracellular LRR is associated with a molecule called MD-1 and form the cell surface receptor complex, RP105/MD-1. It belongs to the family of pathogen receptors, Toll-like receptors (TLR). RP105/MD1, by working in concert with TLR4, controls B cell recognition and signaling of lipopolysaccharide (LPS), a membrane constituent of Gram-negative bacteria. [provided by RefSeq, Jul 2008] (NCBI Entrez Gene Database, 4064)

Genes (3):
CD14, TLR4, CD180
